# regulation of cell-matrix adhesion

Organism: Rattus norvegicus
Source: Gene Ontology annotations
Aspect: biological process
Evidence codes: IBA biological aspect of ancestor; IEA electronic annotation; ISO sequence orthology; ISS sequence or structural similarity

Any process that modulates the frequency, rate or extent of attachment of a cell to the extracellular matrix.

Genes annotated directly (3):
- Bst1 (bone marrow stromal cell antigen 1): involved in, IEA; ISO
- Emp2 (epithelial membrane protein 2): involved in, IBA; ISO
- Nf1 (neurofibromin 1): acts upstream of or within, ISO | involved in, ISS

Genes annotated directly: acts upstream of or within, ISO (6):
Myf5, Ddr1, Onecut2, Pik3cb, Onecut1, Bcl2

Genes annotated directly: involved in, ISO (4):
- Thy1 (Thy-1 cell surface antigen)
- Tsc1 (TSC complex subunit 1)
- Pkhd1 (PKHD1 ciliary IPT domain containing fibrocystin/polyductin)
- Mink1 (misshapen-like kinase 1)

Further genes annotated to more specific terms (134):
Skap1, Dag1, Dmd, Prkcz, Hoxa7, Acer2, Lrp1, Enpp2, Ccl25, Peak1, Src, Vcl, Myoc, Plekha2, Wnt4, Ldb1, Camsap3, Rac1, Serpine1, Ilk, Postn, Acvrl1, Thbs1, Adam15, Tek,
Pcsk5, Mmp14, Pik3r1, Nrp1, Csf1, Mir192, Cul5, Fermt2, Itgb3, Ninj1, Gpm6b, Rin2, Arhgap6, Iqgap1, Macf1, Hrgl1, Plau, Slk, Dicer1, Mir92a2, Myh9, Dlc1, Map4k4, Disc1, Cdkn2a,
Fmn1, Rab40c, Gdpd2, Cd36l1, Utrn, Phldb2, Rhod, Kdr, Efna5, Ptk2, Hpse, Epb41l5, Iqsec1, Vegfc, Itgb1bp1, Dusp22, Pten, Rcc2, Cripto, Col16a1, LOC134486712, Epha3, Plet1, Abl1, Grem1,
S100a10, Clasp1, Gfus, Fut1, Capn2, Poldip2, Muc4, Ppm1f, Coro1c, Ptpra, Actg1, Gsk3b, Cttn, Cd3e, Ankrd28, Osbpl3, Actg1l1, Cfl1, Jup, Wdpcp, Rras, Sema3e, Ccl21, Apod, Efemp2,
Rock1, Ptk2b, Rnf7, Hrg, Dmtn, Dusp3, Limch1, Rasa1, Jag1, Smad3, Cd36, Epha1, Fam107a, Trem1, Ptprj, Dapk3, Ptpn11, Cask, Ajap1, Vegfa, Ccl28, Nexmif, Clasp2, Cdh13, Plpp3,
Vapa, Cdk6, Cib1, Bcl6, Prkca, Sdc4, Mir92a1, Mmp12, Fermt1

Identifier: GO:0001952
Parent terms: is a regulation of cell-substrate adhesion
Regulates: regulates cell-matrix adhesion
Child terms with annotated genes: negative regulation of cell-matrix adhesion (45); positive regulation of cell-matrix adhesion (71); regulation of focal adhesion assembly (75); regulation of endothelial cell-matrix adhesion (9); regulation of smooth muscle cell-matrix adhesion (6)
